Organism: Homo sapiens
Source: miEAA, GO Annotations indirect mature

microRNAs (4):
hsa-miR-9-5p, hsa-miR-21-5p, hsa-miR-23b-3p, hsa-miR-1260b

microRNA set: ketone body catabolic process (GO:0046952)
